mmu-miR-19b-3p
Mus musculus, RegNetwork

Targets (1035):
Hs3st5, Ctcf, Wdr1, Klf6, Epn2, Lpp, Btg1, Rras2, Kdm4d, Arpp19, Foxg1, Retreg3, Pitpnm2, Arap2, Tmem9b, Pik3r3, Gm1322, Actn1, Jarid2, Ptges3, Pcdha8, Vps37b, Fbxo8, Tshz3, Ncald,
Ankrd29, Stat5b, Dlg5, Fkbp1b, Mtf1, Limch1, Tcim, Adnp, Kcnc4, Lrrk1, Etv5, Slc6a5, Stox2, Jam2, Lgalsl, Itpr2, Pdcd10, Rap1b, Ndnf, Ldhb, Lin54, Prr16, Zfp92, Slc52a2, Rbfox2,
Cblb, Crmp1, Adcy1, Tspan2, Sox6, Smoc2, Cdc42bpa, Psg27, Arrdc3, Chchd1, S100a10, Ppp1r9a, Grm7, Nfkbia, Lcor, Prkaa1, Kpna6, Lrig1, Klhl42, Pcdhac1, Tbc1d12, Ivns1abp, Map3k12, Prdm1, Septin7,
Nrbf2, Cbln2, Mecp2, Slc24a3, Cul5, Tnks, Macir, Syncrip, Bcas3, Limd2, Gsc, Trak2, Tmem25, Plxna4, Ccnd2, Gnaq, Rev1, Fndc3b, Fam43a, Med13, Defb42, Pdk4, Ell2, Tsc1, Tnrc6c,
Wdr45b, Bcl3, Pds5b, Zer1, Nudt11, Dpysl5, Hnrnpf, Hipk1, Syn1, Abhd17c, Pcdh10, Socs1, Tasp1, Prtg, Otud1, Pdgfra, Maml1, Dkk3, Lrp12, Sack1d, Smarcd2, Pde5a, Tm9sf3, Mecom, Wnk3,
Cyb561d2, Cnot7, A830018L16Rik, Vstm2b, Kcna4, Taok1, Nfib, Hrk, Rnf44, Pdik1l, Zfand5, Rapgef6, Zfp91, Carmil1, Dennd4a, Septin6, Slc30a5, Mark2, AW549877, Kpna3, Atp6v1b2, Atg14, Keg1, Lcorl, Itpr1,
Rnf152, Ablim1, Rapgef2, Csmd1, Arl8b, Lrch1, Gata6, Bsn, Pik3ca, Fbxo48, Gulp1, Fnbp1l, Pnrc1, Bmp2k, Brwd3, Braf, Pan3, Samtor, Tmem65, Adss, Mkrn1, Wdr26, Fosl2, Uba3, Sel1l3,
Sgk1, Pfdn4, Serpinc1, Far2, Dnai1, Sh3d19, Gabra2, Gpcpd1, Zfp518a, Rfx4, Appl1, Sfmbt1, Mapk10, Srsf6, Rnf19a, Zfp800, Qki, Tor2a, Adgrl2, St3gal5, Zfp831, Ficd, Arrdc4, Cep170, Sec63,
Sox12, Snx18, Zfp952, Sbf2, Cbx7, Ppp1r12a, Fam234a, Abcb7, Sipa1l1, Ppara, Sphk2, Hdac9, Gmfb, Zdhhc7, Tada2a, Card10, Lbh, Efnb2, Zfp120, Psmd14, Spata2, Kdm2a, Kazn, Scai, Phlda3,
Ocrl, Map3k14, Pmepa1, Etnk1, Vps4b, Dgcr8, Sack1g, Calm1, Slmap, Srgap3, Vcf1, 2510009E07Rik, Slc25a20, Adrb1, Ddx6, Pcgf5, Pptc7, Nus1, Mink1, Slc39a10, Zfp804a, Cs, Retnlg, Cltrn, Wwp1,
Llgl2, Syt11, Zfp516, Lrp2, Dsel, Cpd, Rybp, Rnf2, Faap24, Etv1, Zfpm2, Itgav, Ppfia2, Mapk14, Rc3h2, Tmem64, Tfam, Tfcp2l1, Asap1, Dmxl2, Caprin2, Med12l, Sltm, Tnn, Six4,
Togaram1, Nfatc2, Cdk13, Mdfic, Dip2c, Tmem14c, Anxa7, C77370, Nek9, Igf2bp1, Jcad, Khdc4, Rab34, Ppp1cc, Atxn1l, Raf1, Eif4g2, Mfsd6, Zbtb4, Mb21d2, Rap2b, Ppp2r5e, Acnat2, Ark2n, Mmgt1,
Gpd2, Taf4, Tesk2, Tnip1, Gucd1, Bcl11a, Cftr, Smurf1, Sowahb, Slc4a7, Rab8b, Enc1, Pcdha10, Kpna4, Mtcl1, Fastk, Flnc, Ptpn21, Hnrnpul2, Mbnl2, D6Ertd474e, Foxc2, Arih2, Kdm6a, Cc2d1a,
Trp63, Kit, Snip1, Psap, Daam1, Hjv, Eea1, Plxnc1, Txlng, Edaradd, Sgip1, Zranb2, Foxf2, Scn1b, Cdh11, Ugt8a, Rsrc2, Mtmr10, Zc2hc1a, Cdk19, Il1r1, Rcan3, Sema4c, St8sia5, Wnt7b,
Hprt1, Fabp4, Cntfr, Rap2c, Trim33, Clock, Oxct1, Cbfb, Cpne2, Furin, Cpeb3, B4galt2, Gskip, Pcca, Igfbp3, Cdk8, Ubtd1, Csnk2a1, Cecr2, Mpped2, Ppp1r10, Zdhhc15, B4galt5, Vwc2l, Grk6,
Usp46, Wnt3, Nfic, Cacul1, Snx27, Eif4a2, Spryd3, Emx2, Ccnl1, Hdlbp, Slc31a2, Dnajb1, Med13l, Ubxn2b, Ipo5, Mab21l2, Prelid3b, Kcnab1, Pcdh8, Leap2, Prpf18, Zmat3, Ncoa6, Melk, Cyld,
Kif3a, Ccn2, Pold3, Bmf, Sox21, Tnrc6b, Prc1, Ubn2, Fbxo28, Hbp1, Pcdha1, Elmod2, Zmat1, Skil, Acbd5, Npepl1, Tia1, Mbd6, Fras1, Sec11a, Stk39, Hmx3, Unc93b1, Phf20, Fibin,
Lrrtm2, Btaf1, Pknox1, Garre1, Ddx3x, Ccm2, Dock5, Ankra2, Adam12, Tmem170, Csnk1g1, Mapre2, Ldaf1, Nfia, Mapk6, Foxp2, Elavl2, Pcdha12, Yipf6, Rbms1, Abhd10, Ptprg, Mycn, C87436, Bend3,
Sptssa, Pdzrn3, Mrpl17, Zfp975, Dnal1, Dlc1, Glcci1, Lin9, Tmbim6, Bhlhe23, Ldoc1, Pianp, Rtn1, Steap1, Dicer1, Tgm3, Rfx1, Phf12, Gigyf1, Rnf216, Nsd3, Wdr44, Thsd7a, Hsph1, Kbtbd8,
Miga2, Sertad4, Nckap5, Acsl1, Socs3, Crabp1, Hbs1l, Timp2, Rab1, Rad51d, Cracd, Phtf2, Gtf2h1, Lats1, Sox30, Cacna2d1, Cep192, Ptprd, Alg13, Pcdha5, Wbp1l, Pank1, Runx3, Mier3, Tab3,
Rab14, Csgalnact1, Pea15a, Gm13749, Wnt9a, G3bp2, Psd3, Cdh2, Grsf1, Rictor, Mycl, Arfip1, Desi2, Akap1, Aftph, Cgn, Camta1, Syt6, Rnf111, Pdxdc1, Hap1, Sohlh1, Usp32, Tnpo2, Kcnb2,
Spty2d1, Rassf1, Ltbp3, Hc, Noct, Foxp1, AI987944, Lnpep, Itpripl2, Klf10, Cnot4, Ndfip2, Greb1l, Slc35f1, Snx17, Trappc10, Dtna, Slc5a7, Nol4, Ddx3y, Eogt, Nbeal2, Rnf11, Cnot6, Ddx50,
Gm9932, Zbtb10, Asap2, B230219D22Rik, Tmem60, Ccdc126, Ano1, Kdm5b, Sdc1, Ing5, Rnf167, Tspyl4, Zfp345, Adamts20, Gpr83, Macf1, Pcdha7, Rab18, Kcnq2, Pon2, Tnf, Cast, Ubap2l, Plaa, Ahnak,
Lemd3, Cnksr2, Rnf145, Shtn1, Hic1, Ago1, Mid1ip1, Ucp3, Igsf3, Ermap, Pcdha6, Coq10b, Phf13, Tln1, Rab33b, Chmp4b, Nrp2, Acadsb, Vamp1, Dipk1a, Socs5, Npas2, Arid4b, Epc2, Snph,
Mex3a, Ino80, Arc, Wbp2, Fam168a, Rnase2a, Plekhm3, Btbd7, Tspoap1, Pik3cb, Pla2g10, Itsn1, Ankrd12, Syt1, Cds1, Ccna2, Get3, Wnt1, Rbms3, Armc8, F3, Tgfbr2, Pcmt1, Barhl2, Eif4a1,
Neurod1, Nptn, Hpgd, Spdl1, Rab21, Mier1, Hycc1, Rhebl1, Jtb, Robo2, Aicda, Appbp2, Tm6sf1, Mn1, Rbbp8, Zbtb7b, Memo1, Id2, Gjc1, Sh3rf3, Laptm4a, Mex3c, Rgl1, Rbm5, Tub,
Mbnl1, Prl8a2, Elk3, Stk38, Jazf1, Impdh1, Pten, Lum, Stk35, Fosb, Cnot1, Tgif1, Pde7b, Atxn1, Mga, Zbtb18, Pfn2, Klf4, Prrt3, Slitrk5, Prune2, Mpv17, Hipk3, Il6st, Col19a1,
Smoc1, Cep350, Trps1, Pcnx2, Zfand6, Nrf1, Zswim6, Mat2a, Plppr1, Enpp5, Relch, Zfp385b, Abca1, Zfp706, Vps13a, Map3k1, Dhx9, Fmr1, Xkr4, Slc36a3, Elavl1, Pcdha4, Ankib1, Rap1a, Id4,
Atp10a, Rin2, Zeb2, Tor1aip2, Phip, Zmynd11, Mcrip2, Marf1, Hhip, Satb1, Gnas, Bzw2, Kcns2, Pak6, Chmp1a, Rimkla, Lin28b, Mid2, Nrbp1, Rab5b, Nr3c2, Ythdf2, Usp24, Garem1, Tgoln1,
Olfml3, Ube2a, Ppp1r8, Slc48a1, Zdhhc18, Ccdc81, Usp33, Hoxa5, Osbpl6, Hnrnpul1, Epc1, Mef2d, Pcdha2, Rsbn1l, Pate14, Klhl17, Kat2b, Atrx, Kif1b, Vps37a, Fkbp15, Arhgap1, St8sia3, Add3, Fndc3a,
Map2k1, Mreg, Heg1, Ephb1, Atp11a, Arfgef1, Ptpn14, Nbea, Cxcl12, Secisbp2l, Brwd1, Mylip, Comtd1, Dhx40, Xdh, Arih1, Dcp2, E2f8, Mrpl44, Zfp704, Zfp217, Acer2, Myt1l, St8sia4, Spry4,
Pfn1, Cltc, Cenpc1, Smarca2, Adamts18, Nrk, Hddc3, Dock10, Kcnk2, Reep3, Slc9a1, Thbs1, Exoc4, Psmc6, Fam162a, Acsl4, Wdr47, Mapk1, Atp2c1, Btf3l4, Gltp, Tgoln2, Slc9a6, Nlk, Fhip1a,
Cfl2, Uggt1, Eeig1, Itga6, Mllt6, R3hdm2, Rapgef4, Clip4, Sema6d, Limk2, Zfyve26, Cadm4, Zfp827, Gm11437, Zfp113, Nars1, Dgke, Zscan20, Palb2, Tmem63b, Tor1b, Huwe1, Rhob, Scn4b, Mef2a,
Vps29, Tmem151b, Fam114a1, S1pr1, Smndc1, Kcnk10, Atg16l1, Prkacb, Aebp2, Ube2d3, Cyb561d1, Hnrnpd, Dock4, Gja1, Cdc42bpb, Ngrn, Tnfaip3, Pou4f1, Jmjd1c, Cnot6l, Arid1a, Srrm1, Hip1, Aff1, Prr5l,
Bambi, Mlec, Cntnap2, L3mbtl3, Abr, Hecw2, Narf, Dlx3, Lif, Sv2a, Armcx1, Pcdhac2, Ppp6r1, Adipor2, Bmpr2, Evi5l, Wasf3, Ctdspl2, Dgkk, Dnaja2, Prickle2, Pitx1, Caprin1, Cbx6, Asb7,
Tbc1d19, Tnrc6a, Lonrf3, Tacc2, Tbcel, Snx25, Sybu, Stam, Cd69, Lrrc40, Slc17a6, Enpp2, Xlr, Fosl1, Ephb3, Ott, Kras, Arhgap21, Mphosph9, Nacc2, Arhgap12, Dennd1a, Elovl5, Blcap, Klhl20,
Cadm3, Ccser2, Rxrg, Mon2, Chst1, Pcdha11, Selenbp2, Psd, Spen, Camk2n1, Rai2, Bptf, Tfdp2, Jakmip1, Tbk1, Lhx8, Slc26a7, Actr6, Olfm1, Sin3b, Ubl3, Rnf38, Atf2, Ptk2b, Lsm12,
Phaf1, Slc6a8, Sulf1, Clasp2, Rora, Tacc1, Lonrf1, Cnr1, Patl1, Glis2, Zfp711, Tnks2, Lclat1, Mtf2, Nufip2, Zfp654, Trp53inp1, Fut9, Gpr137c, Jph3, Dmrtc2, Wrnip1, Sbno1, Pcdha9, Arhgef12,
Prrc2c, Atp2b2, Ccnc, Tbc1d8, Grb10, Ppig, Ccnd1, Dock3, Dusp7, Znrf3, Suz12, Cd164, Dcun1d3, Ptp4a1, Chl1, Actl6a, Hlf, Vsig10, Asxl2, Plekhg5, Ccdc88a, Txndc12, Tent5b, Epgn, Zfp644,
Ube2d2a, Abi3, Slirp, Gpr137b, Ereg, Wasl, Gda, Etl4, Chic1, Fgf10, Tnfrsf12a, Vapb, Dcbld2, Mbnl3, Zfp521, Jade1, Mmp24, Bcl2l11, Nrarp, Atxn7, Rapgefl1, 2510039O18Rik, Skida1, Frs3, Kif21a,
Magi2, Fat3, Ilf3, Runx2, Mtus1, Igf2r, Smad5, B3galnt2, Tln2, Tle1, Angpt1, Inhbb, Cab39, Itch, Pcdha3, Vamp3, Tbl1xr1, Ric3, Crebrf, Oxa1l, Bbx, Otud7b, Spire1, Cdk6, Zfp367,
Ap2m1, Cluh, Map3k2, Synm, Wdr33, Brsk1, Runx1t1, Slc8a1, Kcnj2, Rab2b
